Organism: Danio rerio
Source: Alliance of Genome Resources disease annotations
Evidence codes: IEA electronic annotation

Associated genes (1):
- phf8 (PHD finger protein 8): implicated via orthology, IEA based on PHF8 (Hsa), Phf8 (Mmu)

Disease: syndromic X-linked intellectual disability Siderius type
A syndromic X-linked intellectual disability characterized by mild to moderate intellectual disability, long face and a broad nasal tip with in some cases cleft lip/palate, preaxial polydactyly and cryptorchidism that has material basis in mutation in the PHF8 gene on chromosome Xp11.22.
Identifier: DOID:0060812
Synonyms: MRXSSD; PHF8-related condition; Siderius Hamel syndrome; Siderius X-linked mental retardation syndrome; syndromic X-linked intellectual developmental disorder, Siderius type; syndromic X-linked mental retardation, Siderius type
Parent terms: is a syndromic X-linked intellectual disability; is a X-linked recessive disease; is a syndrome
